# cutis laxa

Organism: Homo sapiens
Source: GenCC gene-disease validity submissions

Genes (1):
- EFEMP1 (EGF-like fibulin extracellular matrix protein 1): limited (autosomal dominant, Ambry Genetics)

Identifier: MONDO:0016175
